Relations of Homo sapiens RHBG in curated interaction databases, through Pathway Commons

RHBG interacts with CYSRT1 (IntAct/BioGRID) [PMID 32296183]; KRTAP19-1 (IntAct/BioGRID) [PMID 32296183]; KRTAP19-2 (IntAct/BioGRID) [PMID 32296183]; SH2B1 (IntAct/BioGRID) [PMID 21988832].
RHBG is in a complex with ANK3 (CORUM) [PMID 25616663]; SLC4A1 (CORUM) [PMID 25616663].